Organism: Mus musculus
Source: MSigDB 2026.2.Mm, Mammalian Phenotype Ontology

Members (9):
Car2, Foxi1, Gpr4, Rhcg, Slc12a7, Slc26a7, Slc4a4, Slc4a5, Slc9a3

Set: MP_RENAL_TUBULAR_ACIDOSIS
a clinical syndrome characterized by the inability to acidify urine
Exact source: MP:0000525
